PMC4304881-MOL2-9-527-s010.xls-Sheet2-PLK1 PLK1
Homo sapiens, Enrichr library Rummagene kinases

Study: PMC4304881
Set type: gene sets mined from supplementary tables of open-access papers
Resource: https://rummagene.com/

Genes (118):
PRIM1 EPRS1 SPACDR VARS1 MTBP UTP20 ERBB3 WDR36 TCOF1 NSF PSMA7 NUP93 CCT5 LIN9 EPGN MAN2B2 PTPRF CKAP5 SNRPA1 RANGAP1 SHMT2 ZBTB16 MT1X KIF20B NUP205
EIF3B PUF60 GRPEL1 NUP155 MAK16 NOP2 GTPBP4 HSPA9 CCT7 NCAPH SEC61G SNX33 RRP9 ECT2 PLCXD3 KIF11 WNT7B RNPS1 PFDN2 TARS1 CARS1 CTPS1 NHP2 EBNA1BP2 RABGGTB
TUBA1B AMOT CKMT1B TLE2 RRP1B RAN EVPL YARS1 CDC20 DDX21 BIRC5 DUSP6 PDCD11 GEMIN5 DNAJC2 PDAP1 CCL20 CSE1L CLDN8 TIMELESS NDC80 CKMT1A INCENP ABCE1 NUCLEOLIN
NOC3L DTYMK PLD2 PSCA U2AF1 CAD SNRPF TOP1 DAPK1 ACTL6A S100A3 MAOA PPRC1 ATP1A1 RUVBL1 SMC4 CCDC86 SNRPD1 RANBP1 CALU CCT6A TKT BUB1B RUVBL2 ACTB
SSH3 PLXDC2 COL8A1 KPNB1 PSMD14 PPP1R15A WDR43 MTHFD1L IARS1 TUBA1C RFC4 DSC2 SMC2 CIP2A EIF2S2 LSM4 NUF2 MT2A
